Gene set: G protein-coupled receptor internalization
Species: Homo sapiens
Database: Harmonizome dataset GO Biological Process Annotations 2025
Link: http://amigo.geneontology.org/amigo/term/GO:0002031
Set type: biological process
Association: gene-biological process associations from curated gene annotations
Measurement: association by literature curation

Genes (8):
ADM, ARR3, ARRB1, ARRB2, CALCA, DRD3, GTF2H2, RNF7
